Organism: Pseudomonas syringae pv. tomato DC3000
Source: iModulonDB, dataset modulome
Method: independent component analysis of an RNA expression compendium
Expression variance explained: 0.36%

Member genes:
- glnK (PSPTO_0217): P-II family nitrogen regulator [Transcription]
- amt-1 (PSPTO_0218): ammonium transporter [Inorganic ion transport and metabolism]
- ntrC (PSPTO_0352): nitrogen regulation protein NR(I) [Signal transduction mechanisms]
- glnL (PSPTO_0353): nitrogen regulation protein NR(II) [Signal transduction mechanisms]
- glnA (PSPTO_0359): glutamate--ammonia ligase [Amino acid transport and metabolism]
- PSPTO_0768: ABC transporter permease [Inorganic ion transport and metabolism]
- PSPTO_0769: ABC transporter ATP-binding protein [Function unknown]
- rutD (PSPTO_1154): pyrimidine utilization protein D [Nucleotide transport and metabolism]
- rutC (PSPTO_1155): pyrimidine utilization protein C [Energy production and conversion]
- rutB (PSPTO_1156): pyrimidine utilization protein B [Secondary metabolites biosynthesis, transport, and catabolism]
- rutA (PSPTO_1157): pyrimidine utilization protein A [Nucleotide transport and metabolism]
- PSPTO_1255: amino acid ABC transporter substrate-binding protein [Amino acid transport and metabolism]
- PSPTO_1256: amino acid ABC transporter permease [Inorganic ion transport and metabolism]
- PSPTO_1257: amino acid ABC transporter permease [Inorganic ion transport and metabolism]
- PSPTO_1871: NCS1 family nucleobase:cation symporter-1 [Nucleotide transport and metabolism]
- PSPTO_RS21280: hypothetical protein
- PSPTO_4136: transporter substrate-binding domain-containing protein [Amino acid transport and metabolism]
- PSPTO_4238: ABC transporter substrate-binding protein [Inorganic ion transport and metabolism]
- PSPTO_4239: ABC transporter permease [Inorganic ion transport and metabolism]
- PSPTO_4240: ABC transporter ATP-binding protein [Inorganic ion transport and metabolism]
- PSPTO_4241: urea carboxylase-associated family protein [Inorganic ion transport and metabolism]
- urtA (PSPTO_4885): urea ABC transporter substrate-binding protein [Amino acid transport and metabolism]
- urtB (PSPTO_4886): urea ABC transporter permease subunit UrtB [Inorganic ion transport and metabolism]
- urtC (PSPTO_4887): urea ABC transporter permease subunit UrtC [Inorganic ion transport and metabolism]
- ureE (PSPTO_4909): urease accessory protein UreE [Translation, ribosomal structure and biogenesis]
- ureF-2 (PSPTO_4910): urease accessory protein UreF [Post-translational modification, protein turnover,and chaperones]
- ureG (PSPTO_4911): urease accessory protein UreG [Nucleotide transport and metabolism]
- PSPTO_4912: HupE/UreJ family protein [Post-translational modification, protein turnover,and chaperones]
- PSPTO_5245: transporter substrate-binding domain-containing protein [Amino acid transport and metabolism]
- PSPTO_5246: amino acid ABC transporter permease [Inorganic ion transport and metabolism]
- PSPTO_5247: amino acid ABC transporter permease [Inorganic ion transport and metabolism]
- PSPTO_5248: amino acid ABC transporter ATP-binding protein [Amino acid transport and metabolism]
- gabP (PSPTO_5356): GABA permease [Amino acid transport and metabolism]

iModulon: Nitrogen iModulon
Regulator: NtrC
Function: Nitrogen stress response: ntrB/ntrC two component system, glnK, amtB, utilization of alternate nitrogen sources: urea (conversion of urea to ammonia), amino acids (transporters), pyrimidines (rutABCD), allantoin (allantoin permease), GABA (GABA permease)
Category: Metabolism
Overlap with the known regulon: precision 15%, recall 50%
